Organism: Mus musculus
Source: miEAA, miRWalk GO mature

microRNAs (3):
mmu-miR-124-3p, mmu-miR-136-5p, mmu-miR-324-3p

microRNA set: GO0005958 dna dependent protein kinase dna ligase 4 complex
